Organism: Homo sapiens
Source: Enrichr library Orphanet Augmented 2021
Set type: genes associated with a disease
Resource: http://www.orphadata.org/

Genes (102):
- FERMT3 (FERM domain containing kindlin 3)
- HPS1 (HPS1 biogenesis of lysosomal organelles complex 3 subunit 1)
- WASH6P (WASP family homolog 6, pseudogene)
- APOBEC3D (apolipoprotein B mRNA editing enzyme catalytic subunit 3D)
- ARHGAP45 (Rho GTPase activating protein 45)
- LRCH4 (leucine rich repeats and calponin homology domain containing 4)
- MYO9B (myosin IXB)
- ARHGAP4 (Rho GTPase activating protein 4)
- NRROS (negative regulator of reactive oxygen species)
- CORO7 (coronin 7)
- TPCN2 (two pore segment channel 2)
- ARHGAP9 (Rho GTPase activating protein 9)
- PLEKHM1 (pleckstrin homology and RUN domain containing M1)
- STK10 (serine/threonine kinase 10)
- CLK3 (CDC like kinase 3)
- CD37 (CD37 molecule)
- GPSM3 (G protein signaling modulator 3)
- ACAP1 (ArfGAP with coiled-coil, ankyrin repeat and PH domains 1)
- LYL1 (LYL1 basic helix-loop-helix family member)
- TANGO2 (transport and golgi organization 2 homolog)
- CCDC88B (coiled-coil and HOOK domain protein 88B)
- MAU2 (MAU2 sister chromatid cohesion factor)
- NADSYN1 (NAD synthetase 1)
- RILPL2 (Rab interacting lysosomal protein like 2)
- TSPAN32 (tetraspanin 32)
- PLA2G6 (phospholipase A2 group VI)
- MAN2C1 (mannosidase alpha class 2C member 1)
- SFI1 (SFI1 centrin binding protein)
- IL16 (interleukin 16)
- LMBR1L (limb development membrane protein 1 like)
- MOB3A (MOB kinase activator 3A)
- CHKB (choline kinase beta)
- ACSF3 (acyl-CoA synthetase family member 3)
- P2RY8 (P2Y receptor family member 8)
- DBNL (drebrin like)
- SLC35H1 (solute carrier family 35 member H1)
- ARHGEF1 (Rho guanine nucleotide exchange factor 1)
- SPN (sialophorin)
- PTPN7 (protein tyrosine phosphatase non-receptor type 7)
- FBXO7 (F-box protein 7)
- TBC1D22A (TBC1 domain family member 22A)
- MYO1G (myosin IG)
- LAIR1 (leukocyte associated immunoglobulin like receptor 1)
- MTHFR (methylenetetrahydrofolate reductase)
- HEMK1 (HemK methyltransferase 1, mitochondrial release factors N(5)-glutamine)
- TCF25 (TCF25 ribosome quality control complex subunit)
- BIN3 (bridging integrator 3)
- RGL4 (ral guanine nucleotide dissociation stimulator like 4)
- WAS (WASP actin nucleation promoting factor)
- LAT (linker for activation of T cells)
- GGA1 (golgi associated, gamma adaptin ear containing, ARF binding protein 1)
- CYB561A3 (cytochrome b561 family member A3)
- LIMD2 (LIM domain containing 2)
- PHYKPL (5-phosphohydroxy-L-lysine phospho-lyase)
- AKNA (AT-hook transcription factor)
- GMFG (glia maturation factor gamma)
- MICAL1 (microtubule associated monooxygenase, calponin and LIM domain containing 1)
- ANKRD13D (ankyrin repeat domain 13D)
- KCNAB2 (potassium voltage-gated channel subfamily A regulatory beta subunit 2)
- AP1G2 (adaptor related protein complex 1 subunit gamma 2)
- HPS4 (HPS4 biogenesis of lysosomal organelles complex 3 subunit 2)
- MYO1F (myosin IF)
- ATG16L2 (autophagy related 16 like 2)
- AP5Z1 (adaptor related protein complex 5 subunit zeta 1)
- CXXC1 (CXXC finger protein 1)
- WASF2 (WASP family member 2)
- TTLL3 (tubulin tyrosine ligase like 3)
- WDR91 (WD repeat domain 91)
- IKZF1 (IKAROS family zinc finger 1)
- CYBC1 (cytochrome b-245 chaperone 1)
- AP000347
- PLEKHM1P1 (pleckstrin homology and RUN domain containing M1 pseudogene 1)
- INPP5D (inositol polyphosphate-5-phosphatase D)
- TRPV2 (transient receptor potential cation channel subfamily V member 2)
- ARHGAP30 (Rho GTPase activating protein 30)
- TUBGCP6 (tubulin gamma complex component 6)
- MED15 (mediator complex subunit 15)
- S1PR4 (sphingosine-1-phosphate receptor 4)
- NFATC2IP (nuclear factor of activated T cells 2 interacting protein)
- ZNF276 (zinc finger protein 276)
- RASAL3 (RAS protein activator like 3)
- SASH3 (SAM and SH3 domain containing 3)
- VRK3 (VRK serine/threonine kinase 3)
- PARVG (parvin gamma)
- TBC1D10C (TBC1 domain family member 10C)
- P2RX1 (purinergic receptor P2X 1)
- NCKAP1L (NCK associated protein 1 like)
- ARAP1 (ArfGAP with RhoGAP domain, ankyrin repeat and PH domain 1)
- CLN3 (CLN3 lysosomal/endosomal transmembrane protein, battenin)
- USP4 (ubiquitin specific peptidase 4)
- UBXN11 (UBX domain protein 11)
- IL12RB1 (interleukin 12 receptor subunit beta 1)
- UBA7 (ubiquitin like modifier activating enzyme 7)
- POLM (DNA polymerase mu)
- PIK3CD (phosphatidylinositol-4,5-bisphosphate 3-kinase catalytic subunit delta)
- IL17RA (interleukin 17 receptor A)
- KLHL6 (kelch like family member 6)
- TMC8 (transmembrane channel like 8)
- OSGEP (O-sialoglycoprotein endopeptidase)
- MAP4K2 (mitogen-activated protein kinase kinase kinase kinase 2)
- INPP5B (inositol polyphosphate-5-phosphatase B)
- RENBP (renin binding protein)

Gene set: Hermansky-Pudlak syndrome with pulmonary fibrosis ORPHA:231500
